Cell type: Amacrine cell, Nerve
Species: Mus musculus
Database: CellMarker 2.0
Cell Ontology: CL:0000561
Papers: Gbx4 Identifies Two Amacrine Cell Subtypes with Distinct Molecular, Morphological, and Physiological Properties. Cell reports 2020 (PMID 33207201)
Tissue: Nerve
Condition: normal

Marker genes (2):
- Pax6 (paired box 6): experiment (PMID 33207201)
- TFAP2: experiment (PMID 33207201)
